Relations of Homo sapiens PRICKLE1 in MSigDB transcription factor motif sets, through Pathway Commons

PRICKLE1 has its expression controlled by ATF4; CREB1; HLF; HMGA1; HNF1A; MEIS1; MYB; MYOD1; NFIL3; NHLH1; REPIN1; RFX1; RUNX1; SP1; SPI1; TFAP4; UBP1; ZBTB18; ZNF384.